GO term: innate vocalization behavior
Species: Mus musculus
Database: Gene Ontology annotations
Description: A vocalisation behavior that is innate, i.e. that does not need to be learned in order to occur.
Identifier: GO:0098582
Parent terms: is a vocalization behavior
Aspect: biological process
Evidence codes: IMP mutant phenotype; ISO sequence orthology

Genes annotated directly (2):
- Foxp2 (forkhead box P2): involved in, ISO
- Auts2 (autism susceptibility candidate 2): acts upstream of or within, IMP PMID:25519132
